Organism: Homo sapiens
Source: Enrichr library ProteomicsDB 2020
Set type: proteins with high abundance in a cell line or tissue by mass spectrometry
Resource: https://www.proteomicsdb.org/

Genes (371):
ABL2, ACAD10, ACADVL, ACOT9, ACSF2, ACTBL2, ACTG1, ADAT1, ADH6, AHDC1, AHNAK, AIDA, AIFM1, AKR1B1, ALCAM, ALDH18A1, ALDH1L1, ALDH1L2, ALDH2, ALDH3B1, ALDH7A1, ALKBH7, ANP32E, ANXA11, ANXA2,
ANXA4, ANXA5, AP1S3, AP2B1, ARFRP1, ARHGAP39, ARL4C, ARMC10, ARMC9, ARSL, ASAH1, ATP10D, ATP5F1A, ATP5F1B, AXL, BARD1, BCL7C, BCOR, BNIP3L, BSG, CADM1, CALR, CALU, CANX, CAPG,
CAPZA1, CAPZA2, CARD10, CASK, CASZ1, CBFA2T2, CCDC47, CCDC71L, CD151, CD276, CD44, CDH2, CDK5RAP2, CDO1, CHMP6, CKAP4, CLN5, CLTC, CLTCL1, CNP, CNTNAP1, COL18A1, COL1A1, COL4A1, COL5A1,
COL6A1, COL6A2, COL7A1, COQ6, CORO1C, CPD, CPQ, CRAT, CRIM1, CRTAP, CRYZ, CS, CSPP1, CTNNA1, CTSA, CTSB, CTSD, CTSZ, CYB5R1, CYB5R3, CYRIA, DCBLD2, DECR1, DGKE, DLD,
DLG1, DNAH10, DNAJC10, DYSF, ECHS1, ECI2, EEA1, EHD2, EMP3, ENG, EPC1, EPHB6, EPHX1, ERC1, ERGIC1, ERP44, ESYT2, ETFA, EVI5, FAAP100, FAM3C, FBXL20, FBXO11, FCER1G, FDXR,
FER, FER1L4, FGF2, FHIP2B, FHL2, FILIP1L, FLNA, FLNB, FLNC, FN1, FRMD8, GAA, GAB1, GALNT2, GANAB, GAS6, GBA1, GDPD1, GFRA1, GGCX, GGT1, GLA, GLB1, GLS, GLUD1,
GNA13, GNB1, GNS, GOLT1B, GOT2, GPS2, GRHPR, GRPEL1, GSTK1, GTF2IRD1, H6PD, HADHB, HEXA, HIBADH, HKDC1, HSD17B4, HSDL2, HSP90B1, HSPA12A, HSPA9, HSPD1, IGF2R, IGFBP7, IKBIP, ITGA1,
ITGA3, ITGAV, ITGB1, ITGB8, KATNB1, KDM6A, KHSRP, KIRREL1, KPNA3, KPNB1, KTN1, L1CAM, LACTB2, LAMB1, LAMC1, LAMP1, LAMP2, LARP6, LATS1, LIN7C, LMAN2, LMAN2L, LMTK2, LONP1, LOXL2,
LPCAT2, LRP1, LRPPRC, LRRC59, LYST, MANSC1, MAP1B, MBNL2, MCC, MCTP1, MDH2, MET, MICAL2, MMP14, MOXD1, MRC2, MTG1, MTX1, MXRA7, MYH9, MYOF, NCEH1, NCSTN, NDEL1, NHLRC3,
NME6, NMT2, NNMT, NPC1, NPC1L1, NPC2, NPEPL1, NPEPPS, NRP1, NRP2, NUDT19, P3H2, P4HA1, P4HA2, P4HB, PBXIP1, PDHB, PDIA3, PDIA6, PDP1, PDPR, PGM5, PGRMC2, PHF12, PHF21A,
PHLPP1, PI4K2A, PITPNM1, PLA2G15, PLBD2, PLCB4, PLEC, PLOD2, PLXNA1, PLXNA2, PLXNB2, PMS1, POLI, PON2, POP1, PPA2, PPME1, PPOX, PPP1CA, PPT1, PPTC7, PRKDC, PROCR, PTPRF, PVR,
PYCR1, PYCR2, QPRT, QSOX2, RAB2A, RAB34, RAB5C, RANBP6, RARS2, RC3H1, RCN1, RDH13, RER1, REST, RETSAT, RGL2, RO60, RPN1, RRAS, RTN4, SACS, SCAMP1, SCCPDH, SCEL, SDF4,
SENP6, SEPTIN11, SEPTIN2, SERPINE1, SFXN1, SFXN3, SGSH, SH3BP4, SHMT2, SIK2, SLC12A9, SLC16A3, SLC25A22, SLC25A24, SLC25A3, SMPD1, SNX14, SOD2, SPATA20, SPRYD7, SPTBN1, SRCAP, SREBF2, SS18L2, SSR1,
STARD13, STAT1, STIP1, STX12, SUCLG1, SYNGR2, TACO1, TACSTD2, TALDO1, TBX3, TCEAL3, TGFB2, THAP2, TIMM50, TIMP2, TKT, TMEM123, TNFAIP2, TNPO1, TNRC18, TNRC6C, TPCN1, TPM1, TPP1, TPR,
TPRG1L, TRAM1, TRERF1, TRIM47, TRIO, TSPAN13, TTC21B, UBE2H, UGT1A6, USP40, UTP25, VAT1, VLDLR, VPS35, WDR45B, WWC2, XYLT2, ZBTB2, ZER1, ZFPL1, ZFTRAF1

Set: Renal Caki-1 BTO:0003204 P003357
